CID 887167
Homo sapiens, DGIdb

Targets (8):
- SMN1 (survival of motor neuron 1, telomeric): DTC
- NPC1 (NPC intracellular cholesterol transporter 1): DTC
- HSD17B10 (hydroxysteroid 17-beta dehydrogenase 10): DTC
- RAB9A (RAB9A, member RAS oncogene family): DTC
- IDH1 (isocitrate dehydrogenase (NADP(+)) 1): DTC
- ALOX15 (arachidonate 15-lipoxygenase): DTC
- HSP90AA1 (heat shock protein 90 alpha family class A member 1): DTC
- SMN2 (survival of motor neuron 2, centromeric): DTC
